adhesion of symbiont to host (GO:0044406)
Mus musculus, miEAA, GO Annotations indirect mature

microRNAs (3):
- mmu-miR-124-3p
- mmu-miR-374c-5p
- mmu-miR-1a-3p
